Compound: SR59230A
Species: Homo sapiens
Database: DGIdb

Targets (6):
- TP53 (tumor protein p53): DTC
- ADRB2 (adrenoceptor beta 2): inhibitor; GuideToPharmacology
- TSHR (thyroid stimulating hormone receptor): DTC
- ADRB3 (adrenoceptor beta 3): inhibitor; GuideToPharmacology
- ADRB1 (adrenoceptor beta 1): inhibitor; GuideToPharmacology
- CYP1A2 (cytochrome P450 family 1 subfamily A member 2): DTC
